hdac1
Homo sapiens, Harmonizome dataset GeneRIF Biological Term Annotations

histone deacetylase 1. Histone acetylation and deacetylation, catalyzed by multisubunit complexes, play a key role in the regulation of eukaryotic gene expression. The protein encoded by this gene belongs to the histone deacetylase/acuc/apha family and is a component of the histone deacetylase complex. It also interacts with retinoblastoma tumor-suppressor protein and this complex is a key element in the control of cell proliferation and differentiation. Together with metastasis-associated protein-2, it deacetylates p53 and modulates its effect on cell growth and apoptosis. [provided by RefSeq, Jul 2008] (NCBI Entrez Gene Database, 3065)

Set type: biological term
Association: gene-biological term associations from literature-supported statements describing functions of genes
Measurement: association by literature curation

Genes (132):
IKZF1, HDAC2, ESR2, CSNK2A1, DNMT3A, CEBPD, MIR449A, KAT5, SAP18, MMP9, PLAU, NSD2, BBC3, EP300, HDAC8, INSM1, AATF, GSTP1, DDX5, CREB1, HDAC4, HP, TWIST1, SAMSN1, SENP1,
HR, JUN, E2F1, CDKN2A, DPF2, RUNX3, HDAC7, EZH2, BCL2, KDM1A, MYC, AXIN1, E2F3, BAX, MIR449B, HDAC3, UBTF, PRB2, NFE4, BANF1, ELK1, E2F7, BRMS1, E2F4, RCOR1,
DNMT1, TP53, YY1, CAMP, MIR574, MIR520H, STAT3, ZNF148, CPT1A, SIN3A, ZNF395, SP1, CHRNE, DEFB1, BRCA1, CREM, HLCS, CYP3A4, NOS3, KLF5, EHMT2, CTNNBIP1, SMARCB1, VHL, EWSR1,
DGCR8, CHD4, TNF, ZMYM2, FOXP3, RECK, MIER1, RFC1, DDB1, BANP, PLAGL1, TNXB, MIR874, CDKN1A, CDH1, APPL1, KAT2B, PML, HDAC6, MTA1, PPARD, NCOR1, AR, ESRRA, MBD1,
SAP30, RELA, VDR, IFNB1, TRIM28, BRCA2, RGS10, SIN3B, MDM2, SNAI2, HDAC1, GON4L, NEUROD1, NR4A1, CHFR, MAGEA1, BCL11B, ERBB2, GABPA, ATM, VIM, NCOR2, DDB2, VEGFA, IRF9,
RUNX2, RB1, ESR1, UHRF1, RUNX1, NFKBIA, CTBP1
